Organism: Sus scrofa
Source: Gene Ontology annotations
Aspect: biological process
Evidence codes: IBA biological aspect of ancestor; IEA electronic annotation; ISS sequence or structural similarity

Genes annotated directly (2):
- CARTPT (CART prepropeptide): involved in, IEA; ISS
- HCRT (hypocretin neuropeptide precursor): involved in, IBA

Further genes annotated to more specific terms (1):
GBA1

GO term: positive regulation of transmission of nerve impulse
Any process that activates, maintains or increases the frequency, rate or extent of transmission of a nerve impulse, the sequential electrochemical polarization and depolarization that travels across the membrane of a neuron in response to stimulation.
Identifier: GO:0051971
Synonyms: positive regulation of conduction of nerve impulse; up regulation of transmission of nerve impulse; up-regulation of transmission of nerve impulse; upregulation of transmission of nerve impulse
Parent terms: is a positive regulation of cell communication; is a positive regulation of nervous system process; is a regulation of transmission of nerve impulse
Regulates: positively regulates transmission of nerve impulse
Child terms with annotated genes: positive regulation of neuronal action potential (1)
